microRNA: rno-miR-3561-3p
Species: Rattus norvegicus
Database: miRDB v6.0
Method: targets predicted by MirTarget, scored from 50 to 100; a score above 80 is most likely real

Predicted targets, score 80 to 90 (19):
Agpat1, Arhgap12, Caap1, Cfap68, Cpa4, Crisp2, Ddx3x, Dlx5, Evl, Gabrr3, Gphn, Il34, Lypla2, Pla2g2f, Sec31a, Slc25a32, Sptssa, Tll1, Txnl1

Predicted targets, score 90 to 100 (8):
Iars1 Nr4a1 Itgb3bp Tbc1d10b Fcgr2al1 Alg2 Fcgr2a Hars2
